GO term: amino acid binding
Species: Gallus gallus
Database: Gene Ontology annotations
Description: Binding to an amino acid, organic acids containing one or more amino substituents.
Identifier: GO:0016597
Parent terms: is a binding
Child terms with annotated genes: glycine binding (10); glutamate binding (3); arginine binding (4); L-leucine binding (5); serine binding (3); L-DOPA binding (1); L-tyrosine binding (2)
Aspect: molecular function
Evidence codes: IEA electronic annotation

Genes annotated directly: enables, IEA (6):
- AGXT (alanine-glyoxylate aminotransferase)
- ASS1 (argininosuccinate synthase 1)
- CAD (carbamoyl-phosphate synthetase 2, aspartate transcarbamylase, and dihydroorotase)
- CASR (calcium sensing receptor)
- OTC (ornithine carbamoyltransferase)
- SLC1A3 (solute carrier family 1 member 3)

Further genes annotated to more specific terms (25):
GATSL3, GCLC, GLRA1, GLRA2, GLRA3, GLRA4, GLRB, GNMT, GPR143, GRIN1, GRIN2B, GRIN3A, GRM7, NOS2, NOS3, SESN1, SESN2, SESN3, SESN4, SHMT1, SLC7A6, SRR, THNSL2, UBR1, YARS2
